LBX1 (ladybird homeobox 1)
Homo sapiens, ChEA3 tissue library, osteoblast

Content: genes co-expressed with the factor in samples of this tissue

Co-expressed genes (300):
MYOG, MEPE, PAX7, CYP4F32P, MAGEB2, PPP1R26P3, RP1-66C13.4, TRIM51BP, GAGE12C, GAGE12D, IGHV3-42, LA16C-349E11.1, RP11-294C11.3, RP11-408E5.4, RPL7P3, UNCX, AC006548.26, AC073464.11, AP000362.1, CASP1P1, CH17-60O17.1, CH17-60O17.4, CTD-2272G21.1, CTD-2526L21.2, CTD-2587H24.4,
CTD-2651B20.2, DUX4L10, DUX4L11, DUX4L14, DUX4L15, ENSAP3, FAM8A3P, FGFR1OP2P1, GKN3P, HBZ, HMGB1P29, IGHV3-79, IGLV3-29, IGLV7-46, KRTAP8-2P, MGAT2P1, MRPL50P1, MTCO2P4, MYCLP2, NCOR1P3, OR8S21P, PPP1R2P5, RP11-1149M3.2, RP11-130N24.2, RP11-16F15.4,
RP11-179A10.3, RP11-197B12.1, RP11-294C11.11, RP11-300I6.5, RP11-366M4.14, RP11-432M8.19, RP11-544M22.3, RP11-636N17.1, RP11-983G14.2, RP4-607J2.1, RPP40P2, SSR1P2, TRBV12-2, TRIM43CP, UGT1A5, USP17L12, USP17L21, VDAC1P12, VN1R91P, SHD, MYOD1, IRS4, VGLL2, MYF5, GATA5,
RP6-24A23.6, OR10R3P, RAPSN, F13A1, RP1-302G2.5, GPR179, WT1, ELAVL2, TAC3, RP11-320N7.1, TNNI1, C6orf15, AC006022.4, AF238380.8, FAM166AP1, FGF4, FIGLA, IL6RP1, MS4A13, OR7E83P, RP11-230C9.1, RP5-1100H13.3, RP5-831C21.1, SPIC, TRIM49D1,
YY1P1, CHRND, KCNH2, ASB5, MSTN, ACTC1, MYL1, MYMK, MYL2, NCAPGP2, L1CAM, XAGE1A, MYH7, BECN2, UTF1, POU4F1, GABRA3, CDH15, ALPK3, NPY5R, NKX2-1, FNDC5, SMYD1, BPIFA1, HOXB8,
MYBPC1, CIR1P2, OR2W3, ADGRA1, HOXB6, SOX8, PAGE2, WNT3A, AVPR2, CHRNA1, PRAME, NOP56P2, NGFR, BEND4, MAGEB6, LHX6, EPHA7, HOXB5, CDX2, KCNQ2, DUSP9, MNX1, KLHL41, PRRT4, TNNT2,
SFRP5, UTS2R, SGCA, MYL11, CAMKV, ACTA1, SBK2, HMX1, XIRP2, MYO18B, NKX2-4, CAV3, MMP9, CT45A10, RP11-775A1.2, FOXD3, HS3ST5, GZMB, SOX21, RP11-723C11.2, KLK8, DUSP13B, ARPP21, SAGE1, HOXB9,
HOXB3, PRR35, FLT4, NRAP, FITM1, NNAT, CKM, SP9, MB, TNFRSF13C, JPH1, DUX4L13, GH2, IGHVII-65-1, NES, CBFA2T3, GALNT13, MAPK15, TNNC1, TCF15, MYBPH, AMH, IGFBPL1, MYO3A, GATA4,
MAGEA2, KLHL40, MAGEA1, CHRNG, PAGE5, ELMOD1, TRIM58, HOOK1, ACTB, PITX3, OLIG2, GATM, MPO, ARHGAP4, MUSK, MYF6, BMP7, RBFOX1, NKX3-2, VASH2, MGAT5B, TRGV2, FXYD6, FAM163B, AC079987.2,
RP13-26D14.2, MEGF10, CHRNA4, EN2, MAGEA4, RASGRF1, TP73, LRRC17, FGFR4, RP11-551L14.8, SFTA3, PRF1, MYCL, TNNT3, RP1-85D24.1, MATK, LAD1, HAND1, LTK, DOK7, LHX1, PRDM13, SMPX, DLL1, TBX20,
COX6A2, GABRQ, QRFPR, NKAIN4, LIN28B, ILF3, CHRNB1, GBX1, GPC2, TMEM229A, IGKV1OR-2, LYPD6, FOLR1, CA2, NKX1-2, KCNJ4, FRMPD1, OR2T8, BHLHE23, CARD18, GRPEL2P3, IGHV7-81, IGLC3, NUP210P1, OR2AT2P,
OR7E163P, RP11-169D4.4, RP11-273P3.1, RP11-63E5.1, RPL23AP28, NCAM1, CRPP1, RP11-641A6.8, SCGB1C1, TRDV2, TRIM55, VSIG2, HBB, HOXB4, MEIOB, RP11-415I12.2, COBL, CTD-2318O12.1, OR4F4, PDX1, PRPH, ST8SIA4, WNK2, FXYD6-FXYD2, TIE1
